# ablepharon macrostomia syndrome

Organism: Mus musculus
Source: Alliance of Genome Resources disease annotations
Evidence codes: IEA electronic annotation

A syndrome characterized by ablepharon, macrostomia, abnormal external ears, syndactyly of the hands and feet, dry and coarse skin or redundant folds of skin, absent or sparse hair, genital malformations and developmental delay and that has material basis in heterozygous mutation in the TWIST2 gene on chromosome 2q37.

Associated genes (2):
- Twist2 (twist basic helix-loop-helix transcription factor 2): implicated via orthology, IEA based on TWIST2 (Hsa), twist2 (Dre)
- Usb1 (U6 snRNA biogenesis 1): implicated via orthology, IEA based on usb1 (Dre)

Identifier: DOID:0060550
Synonyms: AMS
Parent terms: is a autosomal dominant disease; is a syndrome; is a Multiple Abnormalities; is a Macrostomia; is a Eye Abnormalities
